Disease: mirror movements 2
Species: Drosophila melanogaster
Database: Alliance of Genome Resources disease annotations
Description: A congenital mirror movement disorder that has material basis in heterozygous mutation in the RAD51 gene on chromosome 15q15.
Identifier: DOID:0070637
Synonyms: MRMV2
Parent terms: is a autosomal dominant disease; is a congenital mirror movement disorder; is a Dyskinesias
Evidence codes: IEA electronic annotation

Associated genes (1):
- spn-A (spindle A): implicated via orthology, IEA based on RAD51 (Hsa)
